Gene set: MP:0005140 decreased cardiac muscle contractility
Species: Mus musculus
Database: Enrichr library MGI Mammalian Phenotype 2017
Set type: genes associated with a phenotype

Genes (98):
- Mapk1 (mitogen-activated protein kinase 1)
- Smad7 (SMAD family member 7)
- Cacna2d1 (calcium channel, voltage-dependent, alpha2/delta subunit 1)
- Nek6 (NIMA (never in mitosis gene a)-related expressed kinase 6)
- Tmem108 (transmembrane protein 108)
- Des (desmin)
- Kras (Kras proto-oncogene, GTPase)
- Aifm1 (apoptosis-inducing factor, mitochondrion-associated 1)
- Plce1 (phospholipase C, epsilon 1)
- Ckm (creatine kinase, muscle)
- Xirp1 (xin actin-binding repeat containing 1)
- Nos1 (nitric oxide synthase 1, neuronal)
- Med30 (mediator complex subunit 30)
- Bcar1 (breast cancer anti-estrogen resistance 1)
- Spp1 (secreted phosphoprotein 1)
- Lims2 (LIM and senescent cell antigen like domains 2)
- Raf1 (Raf1 proto-oncogene, serine/threonine kinase)
- Ngf (nerve growth factor)
- Shc1 (src homology 2 domain-containing transforming protein C1)
- Atp1a1 (ATPase, Na+/K+ transporting, alpha 1 polypeptide)
- Hopx (HOP homeobox)
- Uvrag (UV radiation resistance associated gene)
- Lmna (lamin A)
- Arsb (arylsulfatase B)
- Tph1 (tryptophan hydroxylase 1)
- Glrx3 (glutaredoxin 3)
- Srl (sarcalumenin)
- A1cf (APOBEC1 complementation factor)
- Mmp9 (matrix metallopeptidase 9)
- Atp1a2 (ATPase, Na+/K+ transporting, alpha 2 polypeptide)
- Myh6 (myosin, heavy polypeptide 6, cardiac muscle, alpha)
- Ttn (titin)
- Trpm2 (transient receptor potential cation channel, subfamily M, member 2)
- Mybpc3 (myosin binding protein C, cardiac)
- Gja1 (gap junction protein, alpha 1)
- Mapk8 (mitogen-activated protein kinase 8)
- Tnnt2 (troponin T2, cardiac)
- Scarb1 (scavenger receptor class B, member 1)
- Ptpn11 (protein tyrosine phosphatase, non-receptor type 11)
- Mir22 (microRNA 22)
- Myoz2 (myozenin 2)
- Slc6a6 (solute carrier family 6 (neurotransmitter transporter, taurine), member 6)
- Csrp3 (cysteine and glycine-rich protein 3)
- Ate1 (arginyltransferase 1)
- Hey2 (hairy/enhancer-of-split related with YRPW motif 2)
- Gjc1 (gap junction protein, gamma 1)
- Ivns1abp (influenza virus NS1A binding protein)
- THUMPD3-AS1
- Lmod2 (leiomodin 2 (cardiac))
- Hbegf (heparin-binding EGF-like growth factor)
- Ace2 (angiotensin converting enzyme 2)
- Atp2a2 (ATPase, Ca++ transporting, cardiac muscle, slow twitch 2)
- Apln (apelin)
- Lamp2 (lysosomal-associated membrane protein 2)
- Mef2c (myocyte enhancer factor 2C)
- Ep300 (E1A binding protein p300)
- Cdk5rap1 (CDK5 regulatory subunit associated protein 1)
- Ddr2 (discoidin domain receptor family, member 2)
- Fgf2 (fibroblast growth factor 2)
- Rbm20 (RNA binding motif protein 20)
- Itgb3 (integrin beta 3)
- Ppp1r13l (protein phosphatase 1, regulatory subunit 13 like)
- Speg (SPEG complex locus)
- Xiap (X-linked inhibitor of apoptosis)
- Alpk3 (alpha-kinase 3)
- Nrg1 (neuregulin 1)
- Ldb3 (LIM domain binding 3)
- Nedd4l (neural precursor cell expressed, developmentally down-regulated gene 4-like)
- Ryr2 (ryanodine receptor 2, cardiac)
- Nos3 (nitric oxide synthase 3, endothelial cell)
- Mylk3 (myosin light chain kinase 3)
- Efna1 (ephrin A1)
- Cav1 (caveolin 1, caveolae protein)
- Cnot3 (CCR4-NOT transcription complex, subunit 3)
- Aplnr (apelin receptor)
- Il6 (interleukin 6)
- Corin (corin, serine peptidase)
- Mapk14 (mitogen-activated protein kinase 14)
- Slc6a4 (solute carrier family 6 (neurotransmitter transporter, serotonin), member 4)
- Timp3 (tissue inhibitor of metalloproteinase 3)
- Ier3 (immediate early response 3)
- Vegfa (vascular endothelial growth factor A)
- Dmd (dystrophin, muscular dystrophy)
- Hprt1 (hypoxanthine phosphoribosyltransferase 1)
- Clu (clusterin)
- Hand2 (heart and neural crest derivatives expressed 2)
- S100a1 (S100 calcium binding protein A1)
- Scn5a (sodium channel, voltage-gated, type V, alpha)
- Lep (leptin)
- Lepr (leptin receptor)
- Mir208a (microRNA 208a)
- Lmod3 (leiomodin 3 (fetal))
- Cacna1c (calcium channel, voltage-dependent, L type, alpha 1C subunit)
- Sod1 (superoxide dismutase 1, soluble)
- Hcn4 (hyperpolarization-activated, cyclic nucleotide-gated K+ 4)
- Nexn (nexilin)
- Adra1b (adrenergic receptor, alpha 1b)
- Myh10 (myosin, heavy polypeptide 10, non-muscle)
